Organism: Homo sapiens
Source: TFLink, small-scale evidence

Targets (1):
- IFNB1 (interferon beta 1): inferred by curator [TRRUST]; PMID 29087512, 10074115

Transcription factor: NFKBIB (NFKB inhibitor beta)
